microRNA set: maintenance of location in cell (GO:0051651)
Species: Mus musculus
Database: miEAA, GO Annotations indirect mature

microRNAs (10):
mmu-miR-1199-5p mmu-miR-124-3p mmu-miR-1306-5p mmu-miR-17-5p mmu-miR-19b-3p mmu-miR-301b-3p mmu-miR-340-5p mmu-miR-451a mmu-miR-546 mmu-miR-9-5p
